Breast_Lauss08_374genes
Homo sapiens, GeneSigDB

374 Gene Set: 374 genes highly enriched in cell cycle genes; best single predictor of breast cancer recurrence in an extensive metaset and could be validated in an independent external cohort

Tissue: Breast
Study organism: Human
Platform: multiple platforms
Source paper: PMID 17899371, GeneTable41

Genes (373):
MRPS6, CDKN3, F3, YY1, AC024270.1, ADIRF, COL1A2, ADCY3, CCNC, TMEM74B, HMGA1, EDN1, DNAJC12, LMNB1, CDK1, ECT2, EEF1A2, PSMA7, SFRP4, EIF4H, FABP7, IL32, FABP5, DLGAP5, CSE1L,
GREM1, TK1, SHMT2, APOD, ORC6, PCNA, YBX1, C14orf132, SATB1, ERBB2, MCM2, KRT8, F2, PAXIP1, MMP1, RNF213, BBC3, DEPDC1B, BUB1, UBE2C, CHI3L1, KIF11, RACGAP1, KRT18, SLPI,
DTL, OMD, CELSR2, STRA13, STK3, ESPL1, HACD2, NME1, TUBB, CDK2, GASK1B, NPRL3, SOD2, PTPRT, FCGRT, CTSL, MCM4, CD44, SLC16A1, CFAP69, TXNRD1, CENPE, PLOD1, EXO1, CX3CR1,
GATM, GOLM1, AGO2, AURKA, CENPA, H2AZ1, TSPAN1, GABBR1, MT2A, PTMA, AP2A2, SQLE, SPARC, GRB7, AKAP17A, EXT1, NFIB, PRAME, GNAZ, YWHAZ, TIMP1, MYBL2, ESR1, FOXM1, TACC3,
FRY, AGFG1, SLC39A6, CST3, EZR, LDHA, PDIA4, FUT3, HMMR, PTDSS1, IER2, TIMP2, PTTG1, CDKN1A, JUNB, PIMREG, TROAP, SLC35A1, CDH3, SLC3A2, PTGS2, FBP1, SDC1, ADGRG6, PRLR,
BTG2, TP53, GATA3, BLM, SEC14L1, PLK1, SESN1, BBOF1, NECAB3, SPRR2C, ACTB, HMGB3, SCUBE2, SRM, CTSV, DCK, COL6A1, APP, ARF1, CNKSR1, CCT4, FKBP1A, PLAAT4, RRM2, ZMYM4,
RLN1, IGFBP2, CES2, AURKB, ERBB3, INSR, TRA2B, SORBS1, VEGFA, NDC80, TFDP1, TLE3, GPSM2, RHOC, RAD21, TRIP13, CENPF, MUC1, CP, CENPN, FADS2, CMC2, MT1X, CEP55, S100A8,
NCAPH, BCL6, ITPR3, CYBRD1, TMEM45A, STMN1, LMNB2, CCNB2, TSPAN4, NDP, MTDH, NPY1R, TGFB1, MCM6, HIPK2, PDAP1, HTATIP2, KIF23, CDC25B, ZNF43, TP53INP1, IFITM1, GTSE1, CCNA2, SRSF7,
PEX12, ID3, PNP, CRABP1, ATAD2, TAS2R5, PFKP, EIF4EBP1, CDK16, KIF14, PGR, XBP1, MELK, RPS4X, LETMD1, F10, TPX2, SAT1, TFF3, SLC25A1, HDAC2, ABLIM1, TACC2, PRC1, COL3A1,
CDC20, KIF2C, MMP23B, FOXC1, HJURP, ACSS2, BDH2, CCNB1, PSMB7, CCT6A, CDCA3, LRRC17, RNASEH2A, MET, CTPS1, ERRFI1, IGFBP5, MKI67, COL2A1, CXCL9, LAPTM4B, SLC25A5, DHFR, HIF1A, ADM,
BIRC5, SCD, PALM2AKAP2, SHCBP1, UBR2, PIR, IFI30, SNRPA1, ARPC4, PSMD2, DDOST, HSPB2, PSMD14, H3-3B, CKS1B, PPP2R5C, CDC6, CCNE2, TOP2A, TNFAIP2, POLQ, EZH2, MCM3, MAPRE2, NCAPD2,
CDH1, MSMO1, YIF1A, UBE2S, SLC7A5, CCT7, GSTM3, HPN, CDC42BPA, ADAMTS1, CYP2J2, VASH1, EIF4A1, RNASE4, DYNLT1, ABCD3, SNRPB, CCL18, TGFB3, AE000661.11, MS4A7, PGK1, C1orf198, CENPU, CTSF,
SYNCRIP, KIFC1, SKAP1, NUSAP1, TUBG1, GMPS, MAP3K8, CTSC, DIAPH3, SMS, TCEAL1, QSOX2, NUDT1, CCND1, ASPM, PGAM1, ZBTB4, PPP1R12A, KPNA2, MSN, CCT5, PLAUR, FUT8, RAB6A, TFRC,
MYO10, KIT, FEN1, GGH, MMP7, KYNU, MSX2, NDRG1, DUSP4, CFB, PBXIP1, LRP8, CKAP4, CD24P4, SMC4, CCNE1, BCL2, ALDH4A1, ACADSB, NAT1, MAD2L1, TUBA1A, AP2B1, CAD, CIRBP,
KRT5, ENO1, PLOD2, FAM89B, EGFR, CDC25A, C1S, GEMIN4, CKS2, CDCA8, BRCA1, TUBA4A, IDI1, FBXO5, TBX19, MAPRE1, KRT17, CCN4, FGFR1, OXCT1, HNRNPAB, NHP2, RFC4
